GO term: tricellular tight junction
Species: Gallus gallus
Database: Gene Ontology annotations
Description: An specialized occluding junction where three epithelial cells meet. It is composed of a branching network of sealing strands that run perpendicularly to the bicellular tight junction at the point of contact between three epithelial cells in an epithelial sheet.
Identifier: GO:0061689
Parent terms: is a tight junction
Aspect: cellular component
Evidence codes: IEA electronic annotation

Genes annotated directly (1):
- MARVELD2 (MARVEL domain containing 2): located in, IEA
